Organism: Homo sapiens
Source: MSigDB 2026.2.Hs, GO cellular component

Members (40):
- AQR (aquarius intron-binding spliceosomal factor)
- BCAS2 (BCAS2 pre-mRNA processing factor)
- BUD31 (BUD31 spliceosome associated protein)
- CACTIN (cactin, spliceosome C complex subunit)
- CASC3 (CASC3 exon junction complex subunit)
- CDC40 (cell division cycle 40)
- CDC5L (cell division cycle 5 like)
- CRNKL1 (crooked neck pre-mRNA splicing factor 1)
- CWC15 (CWC15 spliceosome associated protein)
- CWC22 (CWC22 spliceosome associated protein)
- DHX8 (DEAH-box helicase 8)
- EFTUD2 (elongation factor Tu GTP binding domain containing 2)
- EIF4A3 (eukaryotic translation initiation factor 4A3)
- FAM32A (family with sequence similarity 32 member A)
- MAGOH (mago homolog, exon junction complex subunit)
- NKAP (NFKB activating protein)
- PLRG1 (pleiotropic regulator 1)
- PPIE (peptidylprolyl isomerase E)
- PPIL1 (peptidylprolyl isomerase like 1)
- PRKRIP1 (PRKR interacting protein 1)
- PRPF19 (pre-mRNA processing factor 19)
- PRPF8 (pre-mRNA processing factor 8)
- RBM22 (RNA binding motif protein 22)
- RBM8A (RNA binding motif protein 8A)
- SLU7 (spliceosome associated SLU7)
- SNRNP200 (small nuclear ribonucleoprotein U5 subunit 200)
- SNRNP40 (small nuclear ribonucleoprotein U5 subunit 40)
- SNRPA1 (small nuclear ribonucleoprotein polypeptide A')
- SNRPB (small nuclear ribonucleoprotein polypeptides B and B1)
- SNRPB2 (small nuclear ribonucleoprotein polypeptide B2)
- SNRPD1 (small nuclear ribonucleoprotein D1 polypeptide)
- SNRPD2 (small nuclear ribonucleoprotein D2 polypeptide)
- SNRPD3 (small nuclear ribonucleoprotein D3 polypeptide)
- SNRPE (small nuclear ribonucleoprotein polypeptide E)
- SNRPF (small nuclear ribonucleoprotein polypeptide F)
- SNRPG (small nuclear ribonucleoprotein polypeptide G)
- SNW1 (SNW domain containing 1)
- SRRM2 (serine/arginine repetitive matrix 2)
- SYF2 (SYF2 pre-mRNA splicing factor)
- XAB2 (XPA binding protein 2)

Gene list: GOCC_U2_TYPE_CATALYTIC_STEP_2_SPLICEOSOME
U2-type catalytic step 2 spliceosome
Exact source: GO:0071007
